TG(20:3(5Z,8Z,11Z)/24:1(15Z)/22:5(7Z,10Z,13Z,16Z,19Z))
Homo sapiens, Harmonizome dataset HMDB Metabolites of Enzymes

Link: http://www.hmdb.ca/metabolites/HMDB51136
Set type: metabolite
Association: protein-metabolite associations by manual literature curation
Measurement: association by literature curation

Genes (34):
APOC3, P4HB, SLC27A1, LIPE, PNPLA4, CPT2, MOGAT1, CETP, MOGAT2, APOE, LIPG, APOA1, DGAT2, PNLIPRP2, APOB, CPT1A, CEL, PLB1, LIPF, CD36, PNLIP, MOGAT3, APOA5, DGAT1, CPT1B,
CES1, LIPA, MGLL, LIPC, MTTP, APOA4, LPL, PNPLA3, PNLIPRP1
